Gene set: Primary somatosensory area, unassigned, layer 1
Species: Mus musculus
Database: Enrichr library Allen Brain Atlas
Set type: genes expressed above or below the brain average in a brain structure
Resource: http://www.brain-map.org/

Up-regulated or higher (301):
Abcb11 Abcc9 Acap1 Ccr9 Acsm3 Acvr1c Adamts8 Adora2b Agmat Agr3 Alg6 Ammecr1l Ankrd61 Arhgef5 Arl15 Arl5c Art3 Aspscr1 Batf3 Bloc1s1 Bmp1 Bsnd C17ORF58 C20ORF24 C7ORF25
Cables1 Calhm6 Cpb2 Casc3 Cav2 Ccdc73 Ccdc86 Ccng2 Ccnt1 Ccr7 Cd151 Cd180 Cd19 Cd300ld Cdc14a Cdh26 Ceacam19 Cebpe Cfap57 Chrm3 Clcnkb Cldn9 CLEC18B Clec1a Clec5a
Clps Cnih2 Cnr2 Coch Col9a2 Crb2 Creb3l4 Crppa Cry2 Crygc Cstf3 Ctu1 Cubn CXORF66 Cyld Cyp24a1 Dars2 Dhh Dlgap2 Dlgap3 Dmbt1 Dnajb13 Dolpp1 Dpep3 Dph1
Dtx4 Dynlt4 Ebf1 Efnb1 Egln1 Eif4ebp1 Epor Eps8l3 Epsti1 Evx2 Exoc8 Exosc6 Ext2 Extl1 F10 F7 Fam124a Fancg Fancl Fbf1 Fbxl21 Fezf2 Fgf8 Foxn2 Fyn
G2e3 Gatad2b Gca Gipc1 Gipr Gja8 Glis1 Got1l1 Gpa33 Gpr158 Gprasp3 Grin2a Gsc2 Gsdma Hebp2 Herc3 Hipk3 Hlx Hmgcl Hmgcll1 Hoxb3 Hpgds Hs6st3 Ifit1bl2 Igfn1
Ints9 Itpa Jmjd4 Kcnb1 Kcnh3 Kcnj1 Kctd16 Rbp2 KIAA0101 Klf10 Klhl28 Klhl4 Krt20 Krt24 Krt82 Lcn10 Lcn12 Loxl1 Lrrc32 Lrrc4 Lrrc41 Lrrc4c Lrwd1 Lsm6 Lta
Lypd4 Lyzl4 Mad2l2 Map3k10 Med1 Mep1a Mgarp Micos10 Mllt3 Mmp3 Mnx1 MORC2 Morn5 Msh4 Msl2 Mxd1 Mylk3 Myo1b Myrip Naa16 Nagpa Nectin3 Nek6 Nfatc4 Nudt22
Nudt5 Nudt6 OR11A1 Or51f2 OR5J2 Ostm1 Otud6a P2rx1 P2ry6 Padi4 Pak6 Pakap Pawr Pcdhb14 Pcif1 Pcsk9 Pdcd1lg2 Pde7b Pde8b Pdgfd Pdk1 Pdzrn3 Phospho2 Pigk Pigz
PIH1D3 Pik3r5 Pkdrej Pla2g4b Plk5 Pnmt Pnrc2 Pold2 Ppfibp2 Ppp1r37 Ppp1r3c Ppp1r3f Prex1 Prkca Prokr1 Prss36 Psen2 Psmb3 Pstpip1 Ptpn13 Rab5c Rab6a Rassf3 Rbm7 Reg3a
Rhbdf1 Rilpl2 Rnaseh1 Rnf138 Rnf146 Rorb Samd15 Samd4b Sec22a Selenok Sgsm3 Sh3pxd2a Slc35a4 Slc39a1 Slc4a11 Slc9a9 Slitrk5 Smarce1 Smc4 Smtnl1 Snai1 Snn Snx9 Srpk2 Ssr4
Stag2 Stard3 Stard8 Sync Synpo2l Taf7l TAS2R41 Tbc1d19 Tcea3 Tctn2 Tdg Tent5b Tgif2 Tlnrd1 Tmbim4 Tmcc2 Tmed6 Tmem117 Tmem120b Tmem132d Tnfrsf13c Tnfrsf19 Tor3a Tram1l1 Tril
Trim11 Trmt61a Ttll1 Txnl4b Tyw2 Usp43 Uts2r Vasn Vgll4 Wrap53 Xpo5 Xrcc4 Zbtb45 Zc3h18 Zcchc3 Zfp407 Zfp628 Zfp697 Zfp830 Zfp879 Zmynd15 ZNF280B ZNF334 ZNF446 ZNF469
Zscan30

Down-regulated or lower (300):
Aamp, Abca2, Abhd4, Ahcy, Alpl, Ampd3, Anapc4, Ap2a1, Apbb1, Arf4, Arhgap36, Arl2bp, Arrdc1, Atf4, Atp1a4, Atp1b3, Atp2a2, Atp6v1e1, Banf1, Bcas3, Bcat2, Bcl2, Bcs1l, Bend5, Bicra,
Blcap, Brms1l, Bsg, C19ORF53, C1ORF198, C3ORF38, Capns1, Ccdc127, Ccdc28b, Cd81, Cd99l2, Cdh24, Cenpf, Chchd2, Chd4, Clec1b, Clic4, Cmbl, Cntfr, Copz2, Coq7, Coro1c, Cox7b, Cpe, Cr1l,
Crtc3, Csnk1e, Ctbp1, Ctsd, Cxcr4, Cyp51, Daam2, Dclk2, Dctn1, Ddx19b, Ddx39a, Dgat1, Diablo, Dkk1, Dnaja3, Dnajb4, Dnajc11, Dnajc15, Dnajc18, Dnajc19, Dnajc24, Dnase1l3, Dpp6, Ech1, Eef1a1,
Efna2, Endod1, Ep400, Ephb1, Etfa, Exosc3, Exosc5, Fads1, Fank1, Fcgr2b, Fgf14, Fign, Flywch1, Foxa2, Foxd4, Frat1, Fxn, Gabarap, Galnt11, Galnt17, Gars1, Gas1, Gclc, Gdi2, Gfi1b,
Ggn, Gltp, Glul, Gmfb, Gpr37l1, Gprasp1, Gprc5b, Grina, Grk2, Gstp1, Gtf3c6, Gys2, Habp4, Hadha, Hdac11, Hdac2, Hdac5, Hdac6, Hdgf, Helb, Hhat, Hinfp, Hoxa5, Htt, Il15ra,
Il17rb, Ints1, Ints8, Iqcf1, Irak1, Irx1, Isyna1, Itih5, Itsn1, Jun, Junb, Kctd9, KIAA1217, Lag3, Lonp2, Lrrc49, Fez1, Mapk6, Mapk8ip2, Mapk9, Mapkapk2, Mapre3, Mbnl2, Mbtd1, Mdga1,
Mep1b, Mns1, Mpst, Mrpl20, Mrpl4, Mrps15, Mrps35, Myo1h, N4bp2l2, Naca, Nacc1, Nap1l2, Ncoa7, Ncs1, Drg1, Ndrg2, Ndufa6, Ndufaf1, Ndufv3, Nfu1, Nfyc, Npas4, Nt5c3, Ntf5, Nup160,
Oaz1, Odf2l, Olig1, P3h4, Pacs2, Paip2b, Pdia3, Pes1, Pex6, Pfkm, Phb2, Phlda1, Pi4k2b, Picalm, Pik3c2b, Pja2, Plekha1, Pllp, Plod1, Plscr3, Polr2m, Ppp2r5b, Prep, Prkn, Psmb11,
Ptdss2, Rab11fip3, Rab13, Rab4a, Rabac1, Radil, Rasa1, Rasgrf1, Reps1, Rexo2, Rfk, Rgp1, Rgs7, Rnaseh2c, Rnf130, Rnf152, Rph3al, Rpl19, Rpl4, Rpl6, Rpl7a, Rpl8, Rps11, Rps15a, Rps2,
Rps24, RSPH3, Rtn4, S100a16, Sbno2, Scnm1, Scyl1, Sdha, Sema6d, Serinc3, SERPINB1, Shisa9, Sirt5, Slc10a7, Slc15a4, Slc25a12, Slc25a3, Slc27a4, Slc35b3, Slc7a6, Smarcd3, Sms, Snap47, Snrpd2, Snrpn,
Snx14, Sox10, Spag1, Sptlc1, Add1, Stard4, Stoml2, Tagln3, Tanc1, Tapbp, Tars2, Tcf25, Tcta, Tekt4, Thsd1, Tigd2, Timm22, Tmbim1, Tmem163, Tmem184b, Tmem39a, Tmlhe, Tnfaip6, Tnfrsf21, Tpd52l1,
Tppp3, Tpst1, Trappc6b, Trim63, Tspan2, Tspan7, Tspoap1, Tsr2, Ube3a, Uckl1, Ufsp1, Uqcrc2, Uso1, Usp9x, Vat1l, Vdac1, Vps50, Wdfy3, Wdr31, Wee2, Zcchc8, Zdhhc20, Zfp598, Zfyve19, Zscan22
